Organism: Mus musculus
Source: MSigDB 2026.2.Mm, Mammalian Phenotype Ontology

Members (7):
Scgb3a2, Foxj1, Cby1, Scgb3a1, Wfdc2, Gmnc, Cc2d2a

Set: MP_ABNORMAL_RESPIRATORY_MOTILE_CILIUM_NUMBER
anomaly in the number of the multiple epithelial tiny, motile hair-like projections, which have a variable arrangement of axonemal microtubules, contains molecular motors, and beat with a characteristic whip-like pattern that promote transport of fluids and other cells across the epithelium of the respiratory tract
Exact source: MP:0011051
